Organism: Homo sapiens
Source: Enrichr library COMPARTMENTS Curated 2025
Set type: proteins located in a subcellular compartment
Resource: https://compartments.jensenlab.org/Search

Genes (47):
ANKRD45, ANLN, ARF6, ECT2, FBXL15, FSD1, HTR3A, ICAM2, KATNBL1, LIMA1, MAEA, MASTL, MEN1, MYH10, MYH9, MYLK, NDE1, OR2A4, PKN1, PKN2, PSD2, RAB11A, RAB11FIP3, RAB11FIP4, RACGAP1,
RALA, RHOB, RHOC, RTKN, SEPTIN1, SEPTIN10, SEPTIN11, SEPTIN12, SEPTIN14, SEPTIN2, SEPTIN3, SEPTIN4, SEPTIN5, SEPTIN6, SEPTIN7, SEPTIN8, SEPTIN9, SSH1, STAMBP, SVIL, TMEM250, ZFYVE19

Set: CELL DIVISION SITE
